PIP(18:0/16:0)
Homo sapiens, Harmonizome dataset HMDB Metabolites of Enzymes

Link: http://www.hmdb.ca/metabolites/HMDB09946
Set type: metabolite
Association: protein-metabolite associations by manual literature curation
Measurement: association by literature curation

Genes (80):
PIGA, PIGH, PLCD1, TPTE2, PIGQ, ATP8A1, PISD, PREX1, PTDSS2, PLTP, PLEKHA8, PIK3CB, PITPNM1, PLCD4, PITPNM2, PLSCR2, PIGB, CAVIN2, PTDSS1, PIGO, ATP11B, ACAP1, PIGG, PLCB2, PLCG2,
PLSCR5, PIK3CA, ATP8B1, PIGX, PIGL, PIK3C3, INPP5D, ATP8A2, PLCB4, PITPNA, PIGM, PLCXD3, PIP4P1, ATP8B2, PIP4P2, PIGW, ATP8B3, ATP8B4, PLCE1, PLSCR1, ATP10A, PLSCR3, ATP10B, PLSCR4, PIGZ,
PLCD3, PLCH2, ATP9A, ATP11C, PIGY, PLCXD2, PLCZ1, PIGV, PIGS, PITPNB, PIGN, PIGC, PITPNM3, PTEN, PLCB1, PLCH1, PIGU, PIK3CG, PITPNC1, PIGT, PIGF, PLCB3, PLCG1, PLA1A, ATP11A,
PLCXD1, INPPL1, ATP10D, PIK3CD, ASAP1
